Organism: Danio rerio
Source: Alliance of Genome Resources disease annotations
Evidence codes: IEA electronic annotation

Associated genes (15):
- apoa4b.1 (apolipoprotein A4 b, tandem duplicate 1): marker via orthology, IEA based on APOA4 (Hsa)
- apoa4b.3 (apolipoprotein A4 b, tandem duplicate 3): marker via orthology, IEA based on APOA4 (Hsa)
- apoa4b.2 (apolipoprotein A4 b, tandem duplicate 2): marker via orthology, IEA based on APOA4 (Hsa)
- gdnfb (glial cell derived neurotrophic factor b): marker via orthology, IEA based on GDNF (Hsa)
- ccl38.1 (chemokine (C-C motif) ligand 38, duplicate 1): marker via orthology, IEA based on CCL2 (Hsa)
- hcrt (hypocretin neuropeptide precursor): marker via orthology, IEA based on HCRT (Hsa)
- cst3 (cystatin C (amyloid angiopathy and cerebral hemorrhage)): marker via orthology, IEA based on CST3 (Hsa)
- aire (autoimmune regulator): implicated via orthology, IEA based on Aire (Mmu)
- pmp22a (peripheral myelin protein 22a): implicated via orthology, IEA based on PMP22 (Hsa)
- pmp22b (peripheral myelin protein 22b): implicated via orthology, IEA based on PMP22 (Hsa)
- ctsbb (cathepsin Bb): marker via orthology, IEA based on CTSB (Hsa)
- ctsba (cathepsin Ba): marker via orthology, IEA based on CTSB (Hsa)
- ccl38.6 (chemokine (C-C motif) ligand 38, duplicate 6): marker via orthology, IEA based on CCL2 (Hsa)
- gdnfa (glial cell derived neurotrophic factor a): marker via orthology, IEA based on GDNF (Hsa)
- apoa4a (apolipoprotein A4 a): marker via orthology, IEA based on APOA4 (Hsa)

Disease: Guillain-Barre syndrome
An autoimmune disease of peripheral nervous system that causes body's immune system to attack part of the peripheral nervous system.
Identifier: DOID:12842
Synonyms: acute autoimmune neuropathies; Acute Autoimmune Neuropathy; Acute Infectious Polyneuritis; acute infective polyneuritis; Acute Inflammatory Demyelinating Polyradiculoneuropathy; acute inflammatory demyelinating polyradiculopathy
Parent terms: is a autoimmune disease of peripheral nervous system; is a syndrome; is a polyradiculoneuropathy
